homoisocitrate dehydrogenase activity
Saccharomyces cerevisiae S288C, Gene Ontology annotations

Catalysis of the reaction: NAD+ + 3-carboxy-2-hydroxyadipate = NADH + H+ + CO2 + 2-keto-adipate.

Identifier: GO:0047046
Synonyms: 3-carboxy-2-hydroxyadipate dehydrogenase activity
Parent terms: is a oxidoreductase activity, acting on the CH-OH group of donors, NAD or NADP as acceptor
Aspect: molecular function
Evidence codes: IBA biological aspect of ancestor; IDA direct assay; IEA electronic annotation; RCA reviewed computational analysis

Genes annotated directly (1):
- LYS12 (homoisocitrate dehydrogenase): enables, IDA PMID:17223711; IEA; IBA; RCA (part of L-lysine biosynthetic process; occurs in cytosol; has input (-)-homoisocitrate(3-); has input NAD(1-); has output carbon dioxide)
